# low-density lipoprotein particle binding

Organism: Homo sapiens
Source: Harmonizome dataset GO Molecular Function Annotations 2015
Set type: molecular function

Interacting selectively and non-covalently with a low-density lipoprotein particle, a lipoprotein particle that is rich in cholesterol esters and low in triglycerides, is typically composed of APOB100 and APOE, and has a density of 1.02-1.06 g/ml and a diameter of between 20-25 nm. (Gene Ontology, GO_0030169)

Genes (15):
ANKRA2, CD36, CDH13, COLEC12, CRP, LDLR, LIPC, MSR1, PCSK9, SCARB1, SCARF1, SORL1, STAB1, STAB2, THBS1

Link: http://amigo.geneontology.org/amigo/term/GO:0030169
